Disease: Familial Exudative Vitreoretinopathy
Species: Homo sapiens
Database: DisGeNET, curated associations
UMLS: C0339539
Class: Congenital Abnormality

Associated genes (5):
- LRP5 (LDL receptor related protein 5): score 0.50; CTD; 1 papers
- RCBTB1 (RCC1 and BTB domain containing protein 1): score 0.41; GENOMICS_ENGLAND; 1 papers
- ZNF408 (zinc finger protein 408): score 0.36; ORPHANET; 0 papers
- CTNNB1 (catenin beta 1): score 0.32; ORPHANET; 1 papers
- ABCA4 (ATP binding cassette subfamily A member 4): score 0.31; CTD; 1 papers
